Organism: Aspergillus nidulans FGSC A4
Source: Gene Ontology annotations
Aspect: molecular function
Evidence codes: IBA biological aspect of ancestor; IEA electronic annotation; IMP mutant phenotype

Genes annotated directly (2):
- ANIA_06986 (calcium/hydrogen antiporter): enables, IEA
- ANIA_07250 (protein nha1): enables, IMP PMID:12038978; IBA; IEA

Genes annotated directly: enables, IBA; IEA (5):
ANIA_01920, ANIA_02288, ANIA_04131, ANIA_05035, ANIA_05187

GO term: sodium:proton antiporter activity
Enables the transfer of a solute or solutes from one side of a membrane to the other according to the reaction: Na+(out) + H+(in) = Na+(in) + H+(out).
Identifier: GO:0015385
Synonyms: sodium/hydrogen antiporter activity; sodium:hydrogen antiporter activity; sodium:hydrogen exchange activity; sodium:hydrogen exchanger
Parent terms: is a sodium ion transmembrane transporter activity; is a metal cation:proton antiporter activity
